# Leydig cell tumor

Organism: Mus musculus
Source: Alliance of Genome Resources disease annotations
Evidence codes: IEA electronic annotation

A sex cord-gonadal stromal tumor that secretes testosterone characterized by excessive proliferation of Leydig cells located in ovary or testicle.

Associated genes (10):
- Cga (glycoprotein hormones, alpha subunit): marker via orthology, IEA based on CGA (Hsa)
- Esr1 (estrogen receptor 1 (alpha)): marker via orthology, IEA based on ESR1 (Hsa)
- Flt1 (FMS-like tyrosine kinase 1): marker via orthology, IEA based on FLT1 (Hsa)
- Inha (inhibin alpha): marker via orthology, IEA based on Inha (Rno)
- Lhcgr (luteinizing hormone/choriogonadotropin receptor): implicated via orthology, IEA based on LHCGR (Hsa)
- Pdgfa (platelet derived growth factor, alpha): marker via orthology, IEA based on PDGFA (Hsa)
- Pdgfb (platelet derived growth factor subunit B): marker via orthology, IEA based on PDGFB (Hsa)
- Pdgfra (platelet derived growth factor receptor, alpha polypeptide): marker via orthology, IEA based on PDGFRA (Hsa)
- Pdgfrb (platelet derived growth factor receptor, beta polypeptide): marker via orthology, IEA based on PDGFRB (Hsa)
- Prmt5 (protein arginine N-methyltransferase 5): marker via orthology, IEA based on PRMT5 (Hsa)

Identifier: DOID:2696
Synonyms: interstitial cell tumor; interstitial cell tumors; Leydig cell neoplasm
Parent terms: is a sex cord-gonadal stromal tumor
